# kpna6

Organism: Homo sapiens
Source: Harmonizome dataset GeneRIF Biological Term Annotations
Set type: biological term
Association: gene-biological term associations from literature-supported statements describing functions of genes
Measurement: association by literature curation

karyopherin alpha 6 (importin alpha 7). Nucleocytoplasmic transport, a signal- and energy-dependent process, takes place through nuclear pore complexes embedded in the nuclear envelope. The import of proteins containing a nuclear localization signal (NLS) requires the NLS import receptor, a heterodimer of importin alpha and beta subunits also known as karyopherins. Importin alpha binds the NLS-containing cargo in the cytoplasm and importin beta docks the complex at the cytoplasmic side of the nuclear pore complex. In the presence of nucleoside triphosphates and the small GTP binding protein Ran, the complex moves into the nuclear pore complex and the importin subunits dissociate. Importin alpha enters the nucleoplasm with its passenger protein and importin beta remains at the pore. The protein encoded by this gene is a member of the importin alpha family. [provided by RefSeq, Jul 2008] (NCBI Entrez Gene Database, 23633)

Genes (4):
KPNA1, KPNA6, KPNA7, NFE2L2
